NME5 (Homo sapiens): relations recorded in curated interaction databases

NME5 interacts with ASH2L (BioGRID) [PMID 33961781, 34079125]; ATXN1 (IntAct) [PMID 32814053]; BTN1A1 (BioGRID) [PMID 33961781]; C17orf49 (BioGRID) [PMID 33961781]; CEP76 (BioGRID) [PMID 26871637]; CXXC1 (BioGRID) [PMID 33961781]; DYDC1 (IntAct/BioGRID/HPRD) [PMID 16189514, 25416956, 31515488, 32296183]; DYDC2 (IntAct/BioGRID) [PMID 10688190, 16189514, 19447967, 31515488, 33961781]; FABP3 (BioGRID) [PMID 33961781]; HTT (IntAct) [PMID 32814053]; INPPL1 (BioGRID) [PMID 33961781]; JPH3 (IntAct) [PMID 32814053]; RELA (IntAct) [PMID 22325559]; VPS45 (HPRD) [PMID 16189514]; ZYX (BioGRID) [PMID 26871637].
NME5 is in a complex with CFAP206 (IntAct) [PMID 14681455, 23993197, 25473808, 33852348, 34871179, 36355624 and 1 more]; CYB5D1 (IntAct) [PMID 14681455, 23993197, 25473808, 33852348, 34871179, 36355624 and 1 more]; DNAJB13 (IntAct) [PMID 14681455, 23993197, 25473808, 33852348, 34871179, 36355624 and 1 more]; DYDC1 (IntAct) [PMID 14681455, 23993197, 25473808, 33852348, 34871179, 36355624 and 1 more]; DYNLL2 (IntAct) [PMID 14681455, 23993197, 25473808, 33852348, 34871179, 36355624 and 1 more]; IQUB (IntAct) [PMID 14681455, 23993197, 25473808, 33852348, 34871179, 36355624 and 1 more]; ROPN1L (IntAct) [PMID 14681455, 23993197, 25473808, 33852348, 34871179, 36355624 and 1 more]; RSPH1 (IntAct) [PMID 14681455, 23993197, 25473808, 33852348, 34871179, 36355624 and 1 more]; RSPH14 (IntAct) [PMID 14681455, 23993197, 25473808, 33852348, 34871179, 36355624 and 1 more]; RSPH3 (IntAct) [PMID 14681455, 23993197, 25473808, 33852348, 34871179, 36355624 and 1 more]; RSPH4A (IntAct) [PMID 14681455, 23993197, 25473808, 33852348, 34871179, 36417862]; RSPH6A (IntAct) [PMID 14681455, 23993197, 25473808, 33852348, 34871179, 36355624 and 1 more]; RSPH9 (IntAct) [PMID 14681455, 23993197, 25473808, 33852348, 34871179, 36355624 and 1 more].